Organism: Homo sapiens
Source: Harmonizome dataset GO Biological Process Annotations 2023
Set type: biological process
Association: gene-biological process associations from curated gene annotations
Measurement: association by literature curation

Genes (53):
STAT2, MYO1C, PRKDC, USP18, MUL1, PPP6C, SAMHD1, SERPING1, INS, TRAFD1, USP15, TREX1, ACOD1, DTX4, YWHAZ, ISG15, DHX58, OAS3, YTHDF2, IRAK3, TRIM21, PCBP2, TYRO3, PTPN2, RPS19,
SLAMF8, SUSD4, TTLL12, METTL3, NLRC3, PARP1, AKT1, TNFAIP3, VSIG4, CACTIN, IFI16, OAS1, ATG12, DCST1, BANF1, FAM3A, ATG5, A2M, CR1, CEP63, CNOT7, AURKB, GRN, CGAS, ZDHHC18,
YTHDF3, LYAR, NLRC5

Gene set: negative regulation of innate immune response
Any process that stops, prevents, or reduces the frequency, rate or extent of the innate immune response. (Gene Ontology, GO_0045824)
Link: http://amigo.geneontology.org/amigo/term/GO_0045824
